Compound: tetracaine
Species: Homo sapiens
Database: DSigDB
Evidence: PubChem bioassay activity

Targets (1):
- CYP1A2 (cytochrome P450 family 1 subfamily A member 2)
